Organism: Dictyostelium discoideum
Source: Gene Ontology annotations
Aspect: biological process
Evidence codes: IBA biological aspect of ancestor

Genes annotated directly (1):
- nola1 (Gar1 family protein): involved in, IBA

GO term: snoRNA guided rRNA pseudouridine synthesis
The intramolecular conversion of uridine to pseudouridine in an rRNA molecule during ribosome biogenesis using a snoRNA guide that targets the position of pseudouridylation.
Identifier: GO:0000454
Parent terms: is a rRNA pseudouridine synthesis
